impaired hearing
Mus musculus, Mouse Genome Informatics, Mammalian Phenotype annotations of single-gene genotypes

reduced ability to perceive auditory stimuli

Identifier: MP:0006325
Parent terms: is a abnormal hearing physiology
Child terms with annotated genes: deafness (137); unilateral deafness (3); conductive hearing impairment (19); mixed hearing impairment (1); nonsyndromic hearing impairment (9); sensorineural hearing impairment (39); syndromic hearing impairment (6)

Genes whose perturbation gives this phenotype (156):
- Abhd12: Abhd12<tm1Crv>/Abhd12<tm1Crv> PMID:23297193
- Actb: Actb<em1Erv>/Actb<em1Erv> PMID:30012594
- Actg1: Actg1<tm1.1Erv>/Actg1<tm1.1Erv> PMID:19497859
- Alms1: Alms1<bbb>/Alms1<bbb>
- Aqp4: Aqp4<tm1Ask>/Aqp4<tm1Ask> PMID:11406631
- Atf2: Atf2<tm1Glm>/Atf2<tm1Glm> PMID:8538792
- Atoh1: Atoh1<trhl>/Atoh1<trhl> PMID:24265785
- Atp2b2 (ATPase, Ca++ transporting, plasma membrane 2): Atp2b2<tm1Ges>/Atp2b2<+> PMID:9668038; Atp2b2<Obv>/Atp2b2<+> PMID:18974863; Atp2b2<Deaf11>/Atp2b2<Deaf11> PMID:23826306; 5 more
- Atp6v0a4: Atp6v0a4<tm1.1Fekf>/Atp6v0a4<tm1.1Fekf> PMID:22872862
- Baiap2l2: Baiap2l2<tm1b(EUCOMM)Hmgu>/Baiap2l2<tm1b(EUCOMM)Hmgu> PMID:33151556
- Bmp4: Bmp4<tm1Blh>/Bmp4<+> PMID:17275231
- Bsn: Bsn<tm1Gund>/Bsn<tm1Gund> PMID:21092861; Bsn<Gt(OST486029)Lex>/Bsn<Gt(OST486029)Lex> PMID:21092861
- Cdc14a: Cdc14a<em1Jgao>/Cdc14a<em1Jgao> PMID:32679235
- Cdh23 (cadherin related 23 (otocadherin)): Cdh23<sals>/Cdh23<sals> PMID:19270079; Cdh23<v>/Cdh23<+> PMID:14648237; Cdh23<Jera>/Cdh23<Jera> PMID:21689626; 1 more
- Cdkn1b: Cdkn1b<tm1Mlf>/Cdkn1b<tm1Mlf> PMID:10079221
- Celsr1: Celsr1<ctb-2J>/Celsr1<ctb-2J>; Celsr1<ctb>/Celsr1<ctb>
- Chd7: Chd7<Coa1>/Chd7<+> PMID:22658483; Chd7<Ome>/Chd7<+> PMID:22539951; Chd7<Looper>/Chd7<+> PMID:24840056; 1 more
- Clec16a: Clec16a<curt>/Clec16a<curt>
- Clrn1: Clrn1<tm1.1Kuna>/Clrn1<tm1.1Kuna> PMID:19414487
- Cmah: Cmah<tm1Ykoz>/Cmah<tm1Ykoz> PMID:17420276
- Col11a2: Col11a2<tm1Mne>/Col11a2<tm1Mne> PMID:10581026
- Col1a1: Col1a1<Mov13>/Col1a1<+> PMID:2402497
- Col2a1 (collagen, type II, alpha 1): Col2a1<sedc>/Col2a1<sedc> PMID:12968670
- Col4a4: Col4a4<m1Btlr>/Col4a4<m1Btlr>
- Col9a1: Col9a1<tm1Jae>/Col9a1<tm1Jae> PMID:15802199
- Cs: Cs<ahl4>/Cs<ahl4> PMID:18280008
- Dnajc5: Dnajc5<tm1Sud>/Dnajc5<tm1Sud> PMID:16477021
- Ednra: Ednra<m1Mhda>/Ednra<+> PMID:27671791
- Elmod3: Elmod3<em1Jili>/Elmod3<em1Jili> PMID:31628468
- Emx2: Emx2<Pdo>/Emx2<+> PMID:20057387
- Enpp1: Enpp1<asj>/Enpp1<asj>
- Eps8l2: Eps8l2<tm1Wma>/Eps8l2<tm1Wma> PMID:23918390
- Ercc1: Ercc1<tm1Jhjh>/Ercc1<tm2Jhjh> PMID:22257940
- Ercc6: Ercc6<tm1Gvh>/Ercc6<tm1Gvh> PMID:25762674
- Ercc8: Ercc8<tm1Jhjh>/Ercc8<tm1Jhjh> PMID:25762674
- Espnl: Espnl<em1Pgg>/Espnl<em1Pgg> PMID:26926603; Espnl<em2Pgg>/Espnl<em2Pgg> PMID:26926603; Espnl<em1Pgg>/Espnl<em2Pgg> PMID:26926603
- Esrrg: Esrrg<tm1Sjda>/Esrrg<tm1Sjda> PMID:23540940
- Eya2: Eya2<tm2Px>/Eya2<tm2Px> PMID:33715274; Eya2<tm1Px>/Eya2<tm1Px> PMID:33715274
- Fam107b: Fam107b<tm1a(KOMP)Wtsi>/Fam107b<tm1a(KOMP)Wtsi> PMID:23870131
- Fam20c: Fam20c<tm1Lex>/Fam20c<tm1Lex> PMID:22732358
- Fbxo11: Fbxo11<Mutt>/Fbxo11<Mutt> PMID:17035249; Fbxo11<Jf>/Fbxo11<Mutt> PMID:17035249; Fbxo11<Jf>/Fbxo11<+> PMID:20057387
- Fgfr3: Fgfr3<tm1.1Aomw>/Fgfr3<+> PMID:18818193; Fgfr3<tm1.1Aomw>/Fgfr3<tm1.1Aomw> PMID:18818193
- Fos: Fos<tm1Pa>/Fos<tm1Pa> PMID:7922576
- Foxi1: Foxi1<tm1Sven>/Foxi1<tm1Sven> PMID:9843211
- Fscn2: Fscn2<em1Fhan>/Fscn2<em1Fhan> PMID:30082328
- Fzd4: Fzd4<tm1Nat>/Fzd4<tm1Nat> PMID:11425903
- Gas2 (growth arrest specific 2): Gas2<tm1a(EUCOMM)Hmgu>/Gas2<tm1a(EUCOMM)Hmgu> PMID:33964205
- Gjb6: Gjb6<tm2.2Kwi>/Gjb6<tm2.2Kwi> PMID:24685692
- Grid1 (glutamate receptor, ionotropic, delta 1): Grid1<tm1Jnz>/Grid1<tm1Jnz> PMID:17438141
- Grxcr1: Grxcr1<pi-2J>/Grxcr1<pi-2J> PMID:20137774; Grxcr1<pi-3J>/Grxcr1<pi-3J> PMID:20137774
- Grxcr2: Grxcr2<tm1.1Dck>/Grxcr2<tm1.1Dck> PMID:24619944; Grxcr2<tm1.1Dck>/Grxcr2<tm1.1Dck> PMID:30157177; Grxcr2<tm1Dck>/Grxcr2<tm1Dck> PMID:30157177
- Hgf: Hgf<tm1Tbf>/Hgf<tm1Tbf> PMID:32152201; Hgf<tm1.1Tbf>/Hgf<tm1.1Tbf> PMID:32152201
- hml: hml/hml PMID:21179397
- Hpn: Hpn<tm1Qwu>/Hpn<tm1Qwu> PMID:17620368; Hpn<Hlb320>/Hpn<Hlb320> PMID:22912808
- Ift56: Ift56<hop>/Ift56<hop> PMID:25340710
- Isl1: Isl1<Drsh>/Isl1<+> PMID:21936904
- kavh: kavh/kavh PMID:25834070
- Kcnj10: Kcnj10<tm1Lst>/Kcnj10<tm1Lst> PMID:11788352
- Kl: Kl<ecalc1>/Kl<ecalc1> PMID:25860694; Kl<ecalc2>/Kl<ecalc2> PMID:25860694
- Klc2: Klc2<em1Jgao>/Klc2<em1Jgao> PMID:34014435
- Ldah: Ldah<tm1Mrtn>/Ldah<tm1Mrtn>
- Lmna: Lmna<Dhe>/Lmna<+> PMID:22819531
- Lmx1a: Lmx1a<bsd>/Lmx1a<mtl> PMID:23226461
- Lrp2: Lrp2<tm1Her>/Lrp2<tm1Her> PMID:17846082; Lrp2<tm1Her>/Lrp2<+> PMID:17846082
- m12Anu: m12Anu/m12Anu PMID:24086324
- Mecom: Mecom<Jbo>/Mecom<+> PMID:20057387
- Mif: Mif<tm1Mky>/Mif<tm1Mky> PMID:25194790
- Mir96: Mir96<Dmdo>/Mir96<+> PMID:19363478
- mpc96H: mpc96H/mpc96H PMID:27534441
- Myh9: Myh9<Gt(Betageo-btk)1Dash>/Myh9<+> PMID:15555549
- Myo3a: Myo3a<tm1.1Mckg>/Myo3a<tm1.1Mckg> PMID:21165622
- Myo6: Myo6<chl>/Myo6<chl> PMID:23485424; Myo6<ksv>/Myo6<ksv> PMID:28832620
- Myo7a: Myo7a<4626SB>/Myo7a<+> PMID:14648237; Myo7a<sh1-8J>/Myo7a<+> PMID:22381527; Myo7a<ewaso>/Myo7a<ewaso> PMID:23251483; 1 more
- Nek5: Nek5<mpc234H>/Nek5<mpc234H> PMID:27534441
- Nisch: Nisch<edsn>/Nisch<edsn> PMID:28806779; Nisch<V33A>/Nisch<V33A> PMID:28806779
- Nog: Nog<tm1Amc>/Nog<+> PMID:18096605
- Notch3: Notch3<hpbk>/Notch3<hpbk>
- Nptn (neuroplastin): Nptn<pitch>/Nptn<pitch> PMID:26740663
- Nr2f1: Nr2f1<tm1Mjts>/Nr2f1<+> PMID:31600777
- nur22: nur22/nur22 PMID:12955145
- Ocm: Ocm<tm1.1Ddsi>/Ocm<tm1.1Ddsi> PMID:26843644
- Osbpl2: Osbpl2<em1Cya>/Osbpl2<em1Cya> PMID:35041619
- Otoa: Otoa<tm1Gpr>/Otoa<tm1Gpr> PMID:23129639
- Otog: Otog<tm1Prs>/Otog<tm1Prs> PMID:10655058; Otog<twt>/Otog<twt> PMID:11178734
- Phex (phosphate regulating endopeptidase homolog, X-linked): Phex<Hyp-Duk>/Y PMID:18289812
- Pls1: Pls1<tm1Fri>/Pls1<tm1Fri> PMID:25124451
- Pmp22 (peripheral myelin protein 22): Pmp22<Tr-2J>/Pmp22<+>
- Pou3f4: Pou3f4<del-J>/Y; Pou3f4<del-J>/Pou3f4<del-J>; Pou3f4<sdl>/Y PMID:23606368
- Ppip5k2: Ppip5k2<tm1a(EUCOMM)Wtsi>/Ppip5k2<tm1a(EUCOMM)Wtsi> PMID:29590114
- Prkra: Prkra<lear>/Prkra<lear> PMID:26234751; Prkra<lear-2J>/Prkra<lear-2J> PMID:26234751
- Rdns: Rdns/Rdns<+> PMID:26234751
- Rere: Rere<eyes3>/Rere<om> PMID:23451234
- Rgsc114: Rgsc114/Rgsc114<+>
- Rgsc1152: Rgsc1152/Rgsc1152<+>
- Rgsc1547: Rgsc1547/Rgsc1547<+>
- Rgsc190: Rgsc190/Rgsc190<+>
- Rgsc252: Rgsc252/Rgsc252<+>
- Rgsc376: Rgsc376/Rgsc376<+>
- Rgsc513: Rgsc513/Rgsc513<+>
- Rgsc639: Rgsc639/Rgsc639<+>
- Rgsc785: Rgsc785/Rgsc785<+>
- Rgsc788: Rgsc788/Rgsc788<+>
- Rgsc850: Rgsc850/Rgsc850<+>
- Rgsc852: Rgsc852/Rgsc852<+>
- Rgsc901: Rgsc901/Rgsc901<+>
- Rgsc920: Rgsc920/Rgsc920<+>
- Ripor2: Ripor2<tm1(KOMP)Vlcg>/Ripor2<+> PMID:27269051
- S1pr2: S1pr2<stdf>/S1pr2<stdf> PMID:27383011
- Sall4: Sall4<tm1Brd>/Sall4<+> PMID:17216607
- SB2/1: SB2/1/?
- Scn8a: Scn8a<Clth>/Scn8a<Clth> PMID:19737145; Scn8a<Clth>/Scn8a<+> PMID:19737145
- Serac1 (serine active site containing 1): Serac1<em1Bcgen>/Serac1<em1Bcgen> PMID:35235340
- Slc12a2: Slc12a2<tm2Bhk>/Slc12a2<tm2Bhk> PMID:18833191
- Slc12a7: Slc12a7<tm1Tjj>/Slc12a7<tm1Tjj> PMID:11976689
- Slc17a5: Slc17a5<tm1Lex>/Slc17a5<tm1Lex>
- Slc19a2: Slc19a2<tm1Gelb>/Slc19a2<tm1Gelb> PMID:12393806
- Slc26a4: Slc26a4<tm1.1Dontu>/Slc26a4<tm1.1Dontu> PMID:21811566; Slc26a4<em1Jgao>/Slc26a4<em1Jgao> PMID:31155292
- Slc26a5 (solute carrier family 26, member 5): Slc26a5<tm1Jnz>/Slc26a5<tm1Jnz> PMID:12239568; Slc26a5<tm1Jnz>/Slc26a5<+> PMID:12239568
- Slc4a10: Slc4a10<mpc96H>/Slc4a10<mpc96H> PMID:27534441
- Slc4a11: Slc4a11<tm1Boet>/Slc4a11<tm1Boet> PMID:20185830
- Slc7a8: Slc7a8<tm1Geno>/Slc7a8<tm1Geno> PMID:29355479; Slc7a8<tm1Geno>/Slc7a8<+> PMID:29355479
- Snap25: Snap25<tm1Bark>/Snap25<tm1Bark> PMID:19043548
- Sptbn4: Sptbn4<qv-11J>/Sptbn4<qv-11J>
- Strc: Strc<tm1Ugds>/Strc<tm1Ugds> PMID:18849963
- Synj2: Synj2<mozart>/Synj2<mozart> PMID:21423608
- Tecta: Tecta<tm1.1Ogha>/Tecta<tm1.1Ogha> PMID:20142329; Tecta<tm1.1Ogha>/Tecta<+> PMID:20142329; Tecta<tm3.1Gpr>/Tecta<+> PMID:24363064; 2 more
- Tectb: Tectb<tm1Gpr>/Tectb<tm1Gpr> PMID:17220887
- Tgif1: Tgif1<tm1.1Caw>/Tgif1<+> PMID:23459932; Tgif1<tm1.1Caw>/Tgif1<tm1.1Caw> PMID:23459932
- Thrb: Thrb<tm1.1Syc>/Thrb<tm1.1Syc> PMID:12382103
- Tim: Tim<T(4;17)3Lws>/Tim<+> PMID:2320026
- Tm26: Tm26/?
- Tmc1: Tmc1<nice>/Tmc1<nice> PMID:22330676; Tmc1<stitch>/Tmc1<stitch> PMID:22330676; Tmc1<baringo>/Tmc1<baringo> PMID:22330676
- Tmem145: Tmem145<mpc269H>/Tmem145<mpc269H> PMID:27534441
- tmgc20: tmgc20/tmgc20
- tmgc37: tmgc37/tmgc37
- tmgc38: tmgc38/tmgc38
- tmgc42: tmgc42/tmgc42
- tmgc44: tmgc44/tmgc44
- tmgc46: tmgc46/tmgc46
- tmgc47: tmgc47/tmgc47
- tmgc53: tmgc53/tmgc53
- tmgc54: tmgc54/tmgc54
- tmgc60: tmgc60/tmgc60
- tmgc63: tmgc63/tmgc63
- tmgc64: tmgc64/tmgc64
- tmgc65: tmgc65/tmgc65 PMID:16949226
- tmgc66: tmgc66/tmgc66 PMID:16949226
- Tmtc4: Tmtc4<tm1(KOMP)Vlcg>/Tmtc4<tm1(KOMP)Vlcg> PMID:30188326
- Trpv4: Trpv4<tm1Msz>/Trpv4<tm1Msz> PMID:15925108
- Tub (TUB bipartite transcription factor): Tub<tub>/Tub<tub> PMID:7479945
- Ube3b: Ube3b<Gt(RRJ142)Byg>/Ube3b<Gt(RRJ142)Byg> PMID:23200864
- Wars2 (tryptophanyl tRNA synthetase 2 (mitochondrial)): Wars2<mpc151H>/Wars2<mpc151H> PMID:27534441
- Wdr45: Wdr45<em1Wrst>/Wdr45<em1Wrst> PMID:34043061; Wdr45<em1Wrst>/Y PMID:34043061
- Wfs1: Wfs1<tm1Koks>/Wfs1<tm1Koks> PMID:37386014
- Whrn: Whrn<tm1Tili>/Whrn<tm1Tili> PMID:20502675; Whrn<hb>/Whrn<hb> PMID:27534441; Whrn<tm1b(EUCOMM)Wtsi>/Whrn<tm1b(EUCOMM)Wtsi> PMID:27117407
- Zfyve26: Zfyve26<mpc264H>/Zfyve26<mpc264H> PMID:27534441

Further genes annotated to more specific terms (124):
- Kcnq1 (potassium voltage-gated channel, subfamily Q, member 1)
- Cldn9 (claudin 9)
- Tomt (transmembrane O-methyltransferase)
- Msrb3 (methionine sulfoxide reductase B3)
- Pax8 (paired box 8)
- Cldn11 (claudin 11)
- Arsa (arylsulfatase A)
- Gy (gyro deletion region)
- Kcnma1 (potassium large conductance calcium-activated channel, subfamily M, alpha member 1)
- Casp3 (caspase 3)
- Usp53 (ubiquitin specific peptidase 53)
- Wbp2 (WW domain binding protein 2)
- Gabra5 (gamma-aminobutyric acid type A receptor subunit alpha 5)
- Tfap2a (transcription factor AP-2, alpha)
- Cib2 (calcium and integrin binding family member 2)
- Barhl1 (BarH like homeobox 1)
- Cacna1d (calcium channel, voltage-dependent, L type, alpha 1D subunit)
- Myo15a (myosin XVA)
- Gusb (glucuronidase, beta)
- Adgrv1 (adhesion G protein-coupled receptor V1)
- mpc285H
- Gabrb2 (gamma-aminobutyric acid type A receptor subunit beta 2)
- Dlx1 (distal-less homeobox 1)
- Bbn
- Sod1 (superoxide dismutase 1, soluble)
- mix
- mpc290H
- Tmprss3 (transmembrane protease, serine 3)
- Clrn2 (clarin 2)
- Rpl38 (ribosomal protein L38)
- Hars1 (histidyl-tRNA synthetase 1)
- Pou4f3 (POU domain, class 4, transcription factor 3)
- Fign (fidgetin)
- Mpv17 (MpV17 mitochondrial inner membrane protein)
- Ngfr (nerve growth factor receptor (TNFR superfamily, member 16))
- Gata3 (GATA binding protein 3)
- Psap (prosaposin)
- Tnfrsf11b (tumor necrosis factor receptor superfamily, member 11b (osteoprotegerin))
- Naglu (alpha-N-acetylglucosaminidase (Sanfilippo disease IIIB))
- Pv (pivoter)
- Srrm4 (serine/arginine repetitive matrix 4)
- mpc227H
- Kit (Kit proto-oncogene receptor tyrosine kinase)
- vc (vacillans)
- Ikzf2 (IKAROS family zinc finger 2)
- mpc231H
- Slc4a2 (solute carrier family 4 (anion exchanger), member 2)
- Pou1f1 (POU domain, class 1, transcription factor 1)
- Opa1 (OPA1, mitochondrial dynamin like GTPase)
- Large1 (LARGE xylosyl- and glucuronyltransferase 1)
- Ror1 (receptor tyrosine kinase-like orphan receptor 1)
- Clic5 (chloride intracellular channel 5)
- Tprn (taperin)
- rda
- Scarb2 (scavenger receptor class B, member 2)
- Idua (iduronidase, alpha-L)
- Ctnnb1 (catenin beta 1)
- Fgf20 (fibroblast growth factor 20)
- Six1 (sine oculis-related homeobox 1)
- Slitrk6 (SLIT and NTRK-like family, member 6)
- Apoe (apolipoprotein E)
- Lhfpl5 (lipoma HMGIC fusion partner-like 5)
- Tmem43 (transmembrane protein 43)
- Slc7a14 (solute carrier family 7 (cationic amino acid transporter, y+ system), member 14)
- Cdkn2d (cyclin dependent kinase inhibitor 2D)
- Gpsm2 (G-protein signalling modulator 2 (AGS3-like, C. elegans))
- Rest (RE1-silencing transcription factor)
- Mcoln3 (mucolipin 3)
- Pcdh15 (protocadherin 15)
- Tmie (transmembrane inner ear)
- Tbx1 (T-box 1)
- Marveld2 (MARVEL (membrane-associating) domain containing 2)
- Ceacam16 (CEA cell adhesion molecule 16)
- Scube3 (signal peptide, CUB domain, EGF-like 3)
- Slc25a13 (solute carrier family 25 (mitochondrial carrier, adenine nucleotide translocator), member 13)
- Dfb
- Espn (espin)
- Triobp (TRIO and F-actin binding protein)
- Otof (otoferlin)
- Rdx (radixin)
- Ush1c (USH1 protein network component harmonin)
- cir (circling)
- Slc12a6 (solute carrier family 12, member 6)
- Sox2 (SRY (sex determining region Y)-box 2)
- Csf1r (colony stimulating factor 1 receptor)
- Slc17a8 (solute carrier family 17 (sodium-dependent inorganic phosphate cotransporter), member 8)
- Cldn14 (claudin 14)
- Elmod1 (ELMO/CED-12 domain containing 1)
- hb (head bobber)
- Sall1 (spalt like transcription factor 1)
- Smpx (small muscle protein, X-linked)
- Ctsd (cathepsin D)
- Igf1 (insulin-like growth factor 1)
- Tshr (thyroid stimulating hormone receptor)
- Fbxo2 (F-box protein 2)
- Ildr1 (immunoglobulin-like domain containing receptor 1)
- Ednrb (endothelin receptor type B)
- Eya1 (EYA transcriptional coactivator and phosphatase 1)
- nur9
- Pdzd7 (PDZ domain containing 7)
- Acan (aggrecan)
- Lpy
- Loxhd1 (lipoxygenase homology domains 1)
- Col4a3 (collagen, type IV, alpha 3)
- sy (shaker-with-syndactylism deletion region)
- mpc190H
- Ush1g (USH1 protein network component sans)
- Kcnq4 (potassium voltage-gated channel, subfamily Q, member 4)
- Map3k1 (mitogen-activated protein kinase kinase kinase 1)
- Slc44a2 (solute carrier family 44, member 2)
- Gfi1 (growth factor independent 1 transcription repressor)
- pvt
- Gena401
- Axin1 (axin 1)
- Kcne1 (potassium voltage-gated channel, Isk-related subfamily, member 1)
- Alg10 (ALG10 alpha-1,2-glucosyltransferase)
- Ndp (Norrie disease (pseudoglioma) (human))
- Ptprq (protein tyrosine phosphatase receptor type Q)
- Tmem63b (transmembrane protein 63b)
- Otos (otospiralin)
- mpc312H
- nmf172
- Gabrb3 (GABRB3, gamma-aminobutyric acid type A receptor subunit beta 3)
- Bdnf (brain derived neurotrophic factor)
